Signature: Colon_DellaRagione01_21genes
Species: Homo sapiens
Database: GeneSigDB
Description: Table 1. Human genes induced by BuA and TSA HT-29 cells were treated for 5 h with or without 2 mM sodium BuA or 0.3 WM TSA  in the presence of 36 WM cycloheximide. Total RNA was isolated  retrotranscribed  32P-labelled and hybridized to the cDNA array representing 588 transcripts for known genes. The signals were then analyzed by NIH Image 1.61 software and expressed as fold of increase with respect to the untreated cells. Data are means of three different experiments.
Tissue: Colon
Study organism: Human
Platform: Clontech_Atlas_13K
Source paper: PMID 11423116, Table11

Genes (21):
- CDC20 (cell division cycle 20)
- CDK10 (cyclin dependent kinase 10)
- CDKN1A (cyclin dependent kinase inhibitor 1A)
- CXCR4 (C-X-C motif chemokine receptor 4)
- DDR1 (discoidin domain receptor tyrosine kinase 1)
- EPHB3 (EPH receptor B3)
- GADD45A (growth arrest and DNA damage inducible alpha)
- GATA2 (GATA binding protein 2)
- GSTT1 (glutathione S-transferase theta 1)
- HSPA1B (heat shock protein family A (Hsp70) member 1B)
- HSPB1 (heat shock protein family B (small) member 1)
- ICAM1 (intercellular adhesion molecule 1)
- MAPRE1 (microtubule associated protein RP/EB family member 1)
- NET1 (neuroepithelial cell transforming 1)
- NR4A1 (nuclear receptor subfamily 4 group A member 1)
- POR (cytochrome p450 oxidoreductase)
- PRDX1 (peroxiredoxin 1)
- PRKCD (protein kinase C delta)
- RHOA (ras homolog family member A)
- RNH1 (ribonuclease/angiogenin inhibitor 1)
- TOB1 (transducer of ERBB2, 1)
